Organism: Homo sapiens
Source: MSigDB 2026.2.Hs, GO biological process

Members (37):
ZNF335 CX3CR1 ARTN DISC1 MIR137 NUMBL AKNA DOCK7 PAFAH1B1 TGFB1 FZD3 NF1 LRRK2 SMARCD3 SHH CTNNB1 RAB10 ARHGEF2 SIX3 DRD2 SOX5 CX3CL1 FGFR2 VEGFA PTN
KDM1A EML1 KCNA1 FGF13 TAFA1 RACGAP1 TEAD3 DCT NOTCH1 NUMB PLXNB2 WDR62

Gene set: GOBP_NEUROBLAST_PROLIFERATION
neuroblast proliferation
Exact source: GO:0007405
